Organism: Homo sapiens
Source: Enrichr library Rummagene signatures
Set type: gene sets mined from supplementary tables of open-access papers
Resource: https://rummagene.com/

Labelled down (288):
ABCA7, ADAM10, ADAM17, ADAMTS13, AIRE, AKR7A2, AKR7A3, AKR7L, ALDH18A1, APOE, APP, ARSA, BACE1, BACE2, BDNF, BIN1, C4A, C4B, C4B_2, C5, C9, CAT, CBL, CBR1, CBS,
CCDC6, CD2AP, CD33, CD55, CDKN2A, CHI3L1, CHL1, CLU, COL6A2, COL6A3, CP, CPS1, CR1, CR1L, CRELD1, CRLF2, CSF2, CYFIP1, CYP17A1, CYP19A1, DCXR, DHFR, DHFR2, DNMT3B, DRD4,
DYRK1A, EBF1, EDN3, EGFR, EPHA1, EPHA3, EPHB2, ERCC2, ESR1, ESR2, ETS2, ETV6, F3, FLT3, FMR1, GATA1, GATA4, GATA5, GFAP, GJA1, GJB6, GSTM1, GSTM5, GSTP1, GSTT1,
HDAC9, HLA-DQB1, HLA-DQB2, HLA-DRB1, HLA-DRB3, HLA-DRB4, HLA-DRB5, IDE, IFNG, IKZF1, IL1A, IL1B, IL1RN, IL6, ITGB2, JAG1, JAK2, KCNE1, KCNE2, KCNJ6, KIT, KRAS, LCN2, MAGI2, MDM2,
MDM4, MPL, MS4A6A, MS4A6E, MTHFD1, MTHFR, MTR, MTRR, MTX1, MYO9B, NES, NFKBIZ, NGF, NKX2-5, NOS3, NPY5R, NR3C1, NR4A2, NRAS, NRCAM, NRG1, NRG2, NRG3, NRIP1, NRP1,
NRXN2, NRXN3, NSUN4, NTF3, NTF4, NTRK2, NTRK3, NTS, NTSR1, NTSR2, OLIG2, OPRD1, OPRK1, OSM, OXT, OXTR, P2RX4, PAPPA, PAWR, PAX5, PAX8, PBX1, PCP4, PCYT1A, PDE11A,
PDE4B, PDE4D, PDE9A, PDXK, PDYN, PENK, PER2, PGR, PICALM, PICK1, PIK3CG, PKP1, PLCB4, PLCD4, PLCG1, PLCG2, PLD1, PLD2, PMCH, PMCHL1, PMCHL2, PNMT, POMC, PPP1R1B, PPP3CC,
PREB, PRKCA, PRL, PRLR, PRODH, PSEN1, PSEN2, PTN, PTPN11, PYY, PYY3, RAPGEF3, RASA1, RCAN1, RELN, REST, RET, RGS1, RGS2, RGS7, RIPK4, RORA, RPS6, RTN4R, RUNX1,
S100A10, S100B, SAT1, SCN8A, SCT, SDC2, SET, SETSIP, SHBG, SHMT1, SHMT2, SIGLEC6, SIM2, SLC16A2, SLC17A6, SLC17A7, SLC18A2, SLC19A1, SLC1A1, SLC1A2, SLC1A3, SLC1A4, SLC1A6, SLC1A7, SLC26A4,
SLC26A5, SLC2A9, SLC5A4, SLC6A1, SLC6A11, SLC6A2, SLC6A3, SLC6A4, SLC6A9, SLITRK1, SLITRK5, SMOX, SOD1, SOD2, SORL1, SP4, SRD5A1, SST, SSTR1, SSTR2, SSTR3, SSTR4, SSTR5, STX1A, SYN1,
SYNJ1, SYNJ2, TAC1, TAC3, TACR1, TACR2, TBX1, TBXT, TCN2, TGM1, THAP1, TIMP1, TLR9, TMEM132E, TNF, TNFRSF21, TOR1A, TP53, TPH1, TPH2, TRH, TRHR, TSC2, TSPO, TTR,
TYMS, UBE3A, UCN, UCP2, USP7, VEGFA, VIP, VIPR1, VIPR2, WFS1, XRCC1, ZBTB21, ZNF804A

Gene set: PMC5399393-12864 2017 3667 MOESM7 ESM.xlsx-Down Syndrome-node2
Study: PMC5399393
